# ZNF786 (zinc finger protein 786)

Organism: Homo sapiens
Source: ChEA3 tissue library, urinary
Content: genes co-expressed with the factor in samples of this tissue

Co-expressed genes (300):
ZNF74, ZNF707, NOM1, TONSL, ZKSCAN5, ZFP64, GNB1L, SF3B3, PTCD1, ZSCAN25, APC2, POLR1A, TRIM11, GTPBP3, ZNF584, ZNF324, FOXK1, CCDC142, POMK, NUDT19, ZNF530, E2F2, CENPL, NEU3, WRAP73,
ZNF398, FBXO41, ACVR2B, ZBED4, ZNF551, DIDO1, NOA1, SUV39H2, QTRT2, COA7, MIER2, PASK, UCK2, TRIM65, CPSF2, AARS2, IGHMBP2, ZNF714, RP1-27O5.3, UMPS, DHX37, ZSCAN29, HIC2, ZNF425, TUBGCP4,
IBA57, TTF2, XRCC3, URB2, ATAD3B, TBC1D10B, SMYD4, SLC35E2A, SNIP1, RTL10, ARHGEF39, SRPK3, UBE3C, UNKL, DPF1, TXLNA, WDR55, VHL, METTL2A, HASPIN, PUS1, PROSER3, PAXIP1, PFAS, EXOSC2,
SLC35E1, WDR62, DBF4B, SLC25A19, CELSR3, EHMT1, LSM11, NLE1, DPF2, NUP42, CASP2, EDC3, PPARGC1B, THOC5, LA16C-431H6.6, GRWD1, CEP72, LRWD1, SOCS7, CCNF, ISG20L2, GMPPB, PPP2R3B, PGAM5, GNL3L,
POLR3A, LRRC37A9P, IRGQ, MCM8, RBM15B, CENPP, RRP8, TRIM27, LINC02210, AIRIM, ZNF749, PDE12, ZNF543, WDR76, ZBTB3, TICRR, CCDC85C, SLC67A2, ZNF8, DHX34, CRKL, SKA1, TFAP4, INTS7, DDX52,
METTL16, POLR2D, ACTMAP, NAA25, RBM28, ZNF619, NUP50, SIX4, ZNF623, XRCC2, DDX55, KLHDC4, CTD-2547L16.3, AOC2, ZNF687, ALKBH4, MS4A4E, OTUD7B, MTBP, ZNF526, FANCD2, C1orf174, ZNF724, ZNF169, CHRNA3,
AP5S1, FEM1A, AUNIP, FUT1, FOXK2, ICAM4, MSS51, C19orf47, TIGD5, SURF6, GEMIN4, FBXL18, TSEN2, ESCO2, MTARC1, ADNP2, ASB6, SPC24, SANBR, KCNJ14, SPRN, GAREM2, PDCD6IPP2, DMBX1, SPRTN,
PSMG4, TTL, POLR1G, FAM186B, KNOP1, POM121L7P, TEDC1, EPHA10, GINS1, RAD51C, RFT1, ZNF282, ZNF850, NKPD1, ABCC10, DAZAP1, TTPAL, LRFN3, DFFA, GATAD2A, FLAD1, CICP27, ARHGEF4, DDX51, ZRANB3,
GCN1, CICP5, NOC2L, C20orf144, FLVCR1, ESPL1, MTPAP, AGAP3, CRCP, ZNF764, ACTR3B, CCSAP, SENP5, CEP97, KBTBD6, CRLF3, MNX1, DR1, FCF1, MTG2, GTF3C4, SIMC1, CACNA1A, DHX30, KIF7,
ANAPC7, ZZZ3, EMC3-AS1, RDH13, TP73, RPL7L1, FAAP24, LRRC47, SLX4, ABC7-42404400C24.1, CCDC120, ERCC6L, RNPS1, RBBP4, PANK2, RNFT2, INTS11, FOXI3, ZNF620, ZNF783, POLE, HRK, NUP43, RBM12, TOP3A,
TP53TG5, BRF1, EXOG, SLFNL1, SEMA4F, NSUN4, FANCA, SPIRE2, ZNF16, POLR1B, HAUS3, DIS3, ISL2, TOR1AIP2, NSD2, CENPI, HCFC1, UBIAD1, B3GALNT2, EXOC8, NEK4, ABHD17AP3, GOLGA3, GTSE1, TMEM105,
SLC13A4, RRP15, E2F1, STK35, PIP5KL1, CAD, MYBBP1A, TBC1D31, TAF5L, MOCS3, NUP35, KIF18B, PGS1, BSN, PRRT3, RNF169, MARS2, ADAM29, TBPL2, RPUSD4, MAP1S, TMPRSS9, RPAP1, CRACR2A, GINS3
